positive regulation of endothelial cell proliferation
Rattus norvegicus, Gene Ontology annotations

Any process that activates or increases the rate or extent of endothelial cell proliferation.

Identifier: GO:0001938
Synonyms: up regulation of endothelial cell proliferation; up-regulation of endothelial cell proliferation; upregulation of endothelial cell proliferation
Parent terms: is a regulation of endothelial cell proliferation; is a positive regulation of epithelial cell proliferation
Regulates: positively regulates endothelial cell proliferation
Child terms with annotated genes: positive regulation of blood vessel endothelial cell proliferation involved in sprouting angiogenesis (25); positive regulation of vascular endothelial cell proliferation (26)
Aspect: biological process
Evidence codes: IBA biological aspect of ancestor; IDA direct assay; IEA electronic annotation; IMP mutant phenotype; ISO sequence orthology; ISS sequence or structural similarity

Genes annotated directly (30):
- Mir126a (microRNA 126a): involved in, IDA PMID:31999938
- Gdf2 (growth differentiation factor 2): involved in, IBA; IEA; ISO
- Wnt2 (Wnt family member 2): involved in, IMP PMID:18302287
- Rptor (regulatory associated protein of MTOR, complex 1): involved in, IMP PMID:17110594
- Mir17 (microRNA 17): involved in, IMP PMID:29536180
- Adora2b (adenosine A2B receptor): involved in, IMP PMID:11882603
- Vip (vasoactive intestinal peptide): involved in, IDA PMID:19332106
- Asz1 (ankyrin repeat, SAM and basic leucine zipper domain containing 1): involved in, IMP PMID:18302287
- Prkca (protein kinase C, alpha): involved in, ISS; IEA; ISO
- Arg1 (arginase 1): involved in, IDA PMID:11742824
- Pdgfb (platelet derived growth factor subunit B): acts upstream of or within, ISO | involved in, ISS; ISO
- Rictor (RPTOR independent companion of MTOR, complex 2): involved in, IMP PMID:17110594
- Cyba (cytochrome b-245 alpha chain): involved in, IMP PMID:14871555
- Pgf (placental growth factor): involved in, IMP PMID:9400995
- Kdr (kinase insert domain receptor): involved in, IMP PMID:17360578; ISS; ISO
- Ccl2 (C-C motif chemokine ligand 2): involved in, IMP PMID:14693680
- Mydgf (myeloid-derived growth factor): involved in, IBA; IEA; ISO
- Lrg1 (leucine-rich alpha-2-glycoprotein 1): acts upstream of, ISO
- Mtor (mechanistic target of rapamycin kinase): involved in, IMP PMID:17110594
- Mir106a (microRNA 106a): involved in, IMP PMID:29536180
- Ecm1 (extracellular matrix protein 1): involved in, ISS; IEA; ISO
- Vegfa (vascular endothelial growth factor A): acts upstream of or within, ISO | involved in, ISS; ISO
- Prkd2 (protein kinase D2): involved in, ISS; IEA; ISO
- Prox1 (prospero homeobox 1): acts upstream of, ISO
- Cxcl12 (C-X-C motif chemokine ligand 12): involved in, IMP PMID:18690419
- Cav1 (caveolin 1): involved in, IMP PMID:20828553
- Hspg2 (heparan sulfate proteoglycan 2): involved in, IMP PMID:17437047
- Fgf2 (fibroblast growth factor 2): acts upstream of or within, ISO | involved in, IEA; ISO
- Tgfbr1 (transforming growth factor, beta receptor 1): involved in, ISS
- Kng2 (kininogen 2): involved in, IDA PMID:16378635

Genes annotated directly: involved in, ISS; ISO (5):
Emc10, Akt1, Scg2, Sema5a, Htr2b

Genes annotated directly: involved in, ISO (23):
Acvrl1, Akt3, Ang, Bmp4, Ccl24, Ccr3, Cdh13, Egf, Egr3, F3, Flt4, Hmgb2, Hmgb2l1, Hmgb2l2, Nr4a1, Nras, Prl, Sirt1, Stat5a, Thbs4, Vegfb, Wnt5a, Zfp580

Genes annotated directly: acts upstream of or within, ISO (10):
- Pdcl3 (phosducin-like 3)
- Jun (Jun proto-oncogene, AP-1 transcription factor subunit)
- Nrarp (Notch-regulated ankyrin repeat protein)
- Egfl7 (EGF-like-domain, multiple 7)
- Nf1 (neurofibromin 1)
- Cav2 (caveolin 2)
- Pold4 (DNA polymerase delta 4, accessory subunit)
- Vash2 (vasohibin 2)
- Fgfr3 (fibroblast growth factor receptor 3)
- Dysf (dysferlin)

Genes annotated directly: involved in, IEA; ISO (10):
- Aggf1 (angiogenic factor with G patch and FHA domains 1)
- Bmp6 (bone morphogenetic protein 6)
- Ccl11 (C-C motif chemokine ligand 11)
- Il10 (interleukin 10)
- Itgb3 (integrin subunit beta 3)
- Pdcd6 (programmed cell death 6)
- Pik3cd (phosphatidylinositol-4,5-bisphosphate 3-kinase, catalytic subunit delta)
- Plxnb3 (plexin B3)
- Ppp1r16b (protein phosphatase 1, regulatory subunit 16B)
- Prkd1 (protein kinase D1)

Further genes annotated to more specific terms (43):
- Apela (apelin receptor early endogenous ligand)
- Mir27a (microRNA 27a)
- Mir503-2 (microRNA mir-503-2)
- Igf2 (insulin-like growth factor 2)
- Mir10a (microRNA 10a)
- Fgfr1 (Fibroblast growth factor receptor 1)
- Igf1 (insulin-like growth factor 1)
- Mir146a (microRNA 146a)
- Aplnr (apelin receptor)
- Mir130a (microRNA 130a)
- Mdk (midkine)
- Hmgb1 (high mobility group box 1)
- Mir126b (microRNA 126b)
- Mir503 (microRNA 503)
- Mir487b (microRNA 487b)
- Mir101-2 (microRNA 101-2)
- Sirt6 (sirtuin 6)
- Ghsr (growth hormone secretagogue receptor)
- Pdpk1 (3-phosphoinositide dependent protein kinase-1)
- Mir23a (microRNA 23a)
- Mir21 (microRNA 21)
- Itga4 (integrin subunit alpha 4)
- Mir29a (microRNA 29a)
- Fgfbp1 (fibroblast growth factor binding protein 1)
- Mirlet7b (microRNA let-7b)
- Plcg1 (phospholipase C, gamma 1)
- Mir135b (microRNA 135b)
- Mir499a (microRNA 499a)
- Ghrl (ghrelin and obestatin prepropeptide)
- Nus1 (NUS1 dehydrodolichyl diphosphate synthase subunit)
- Agtr1a (angiotensin II receptor, type 1a)
- Mir101a (microRNA 101a)
- Hmox1 (heme oxygenase 1)
- Sp1 (Sp1 transcription factor)
- Apln (apelin)
- Gata2 (GATA binding protein 2)
- Adam17 (ADAM metallopeptidase domain 17)
- Dicer1 (dicer 1 ribonuclease III)
- Mir10b (microRNA 10b)
- Jcad (junctional cadherin 5 associated)
- Stat3 (signal transducer and activator of transcription 3)
- Mir132 (microRNA 132)
- Mir27b (microRNA 27b)
